GO term: positive regulation of receptor-mediated endocytosis
Species: Canis lupus familiaris
Database: Gene Ontology annotations
Description: Any process that activates or increases the frequency, rate or extent of receptor mediated endocytosis, the uptake of external materials by cells, utilizing receptors to ensure specificity of transport.
Identifier: GO:0048260
Synonyms: positive regulation of receptor mediated endocytosis; up regulation of receptor mediated endocytosis; up-regulation of receptor mediated endocytosis; upregulation of receptor mediated endocytosis
Parent terms: is a positive regulation of endocytosis; is a regulation of receptor-mediated endocytosis
Regulates: positively regulates receptor-mediated endocytosis
Child terms with annotated genes: positive regulation of receptor internalization (15); positive regulation of receptor-mediated endocytosis involved in cholesterol transport (4)
Aspect: biological process
Evidence codes: IBA biological aspect of ancestor; IEA electronic annotation; IMP mutant phenotype

Genes annotated directly (2):
- CLU (clusterin): involved in, IMP PMID:11697889; IEA
- BICD1 (BICD cargo adaptor 1): involved in, IBA; IEA

Genes annotated directly: involved in, IEA (9):
- B2M (beta-2-microglobulin)
- C3 (complement C3)
- CBL (Cbl proto-oncogene)
- CCR7 (C-C motif chemokine receptor 7)
- HIP1 (huntingtin interacting protein 1)
- LDLRAP1 (low density lipoprotein receptor adaptor protein 1)
- PPT1 (palmitoyl-protein thioesterase 1)
- SERPINE1 (serpin family E member 1)
- VTN (vitronectin)

Further genes annotated to more specific terms (18):
ATAD1, TBC1D5, PICK1, MAGI2, SFRP4, EGF, NTF3, LOC100687983, PLCG2, VEGFA, ANXA2, GREM1, CD63, WNT3A, SYK, A0A8I3S7N3, ARRB2, ANGPT1
